rRNA (adenine-N6-)-methyltransferase activity
Caenorhabditis elegans, Gene Ontology annotations

Catalysis of the reaction: adenosine in rRNA + S-adenosyl-L-methionine = H+ + N(6)-methyladenosine in rRNA + S-adenosyl-L-homocysteine.

Identifier: GO:0008988
Parent terms: is a N-methyltransferase activity; is a rRNA (adenine) methyltransferase activity
Aspect: molecular function
Evidence codes: IBA biological aspect of ancestor; IDA direct assay; IEA electronic annotation; IMP mutant phenotype

Genes annotated directly (2):
- F33A8.4 (CTCHY-type domain-containing protein): enables, IEA; IBA
- metl-5 (rRNA N(6)-adenosine-methyltransferase metl-5): enables, IDA PMID:32494643; IMP PMID:33357433; IBA
